Organism: Xenopus tropicalis
Source: Alliance of Genome Resources disease annotations
Evidence codes: IEA electronic annotation

Associated genes (1):
- tspan12 (tetraspanin 12): implicated via orthology, IEA based on TSPAN12 (Hsa)

Disease: exudative vitreoretinopathy 5
An exudative vitreoretinopathy that has material basis in heterozygous mutation in the TSPAN12 gene on chromosome 7q31.31.
Identifier: DOID:0111408
Synonyms: EVR5
Parent terms: is a exudative vitreoretinopathy; is a autosomal dominant disease
